short-chain carboxylesterase activity
Danio rerio, Gene Ontology annotations

Catalysis of the reaction: a carboxylic ester + H2O = an alcohol + a carboxylic anion, where the carboxylic chain has 8 or fewer carbon atoms.

Identifier: GO:0034338
Parent terms: is a carboxylic ester hydrolase activity
Child terms with annotated genes: acetylesterase activity (5)
Aspect: molecular function
Evidence codes: IBA biological aspect of ancestor

Genes annotated directly (1):
- abhd15b: enables, IBA

Further genes annotated to more specific terms (5):
- siae (sialic acid acetylesterase)
- abhd2a (abhydrolase domain containing 2, acylglycerol lipase a)
- abhd2b (abhydrolase domain containing 2, acylglycerol lipase b)
- cel.1 (carboxyl ester lipase, tandem duplicate 1)
- cel.2 (carboxyl ester lipase, tandem duplicate 2)
